# Myf5 (myogenic factor 5) (part 3 of 3)

Organism: Mus musculus
Source: UniBind robust binding sites
Method: ChIP-seq peaks with a well-placed motif match, within 1000 bases of a transcription start site; from most of the collection's experiments

Genes with a site, most supported first, continued:
Plekhg5, Acot7, ENSMUSG00000098385, Dffb, Cep104, Lrrc47, Smim1, Wrap73, Rer1, Morn1, Nadk, Slc35e2, Mib2, Ssu72, Tmem240, 1500002C15Rik, Atad3a, Tmem278, Ccnl2, Ube2j2, Gm16008, AW011738, Plekhn1, Krit1, Ankib1,
Mterf1b, Cdk14, Sri, Abcb1b, Gm5106, Sema3d, Sema3a, Gm42675, Gnai1, Magi2, 4921504A21Rik, Gm29254, Phtf2, Tmem60, Gsap, Lrrc17, Napepld, ENSMUSG00000106269, Kmt2e, 5031425E22Rik, ENSMUSG00000088359, Gm43566, Rint1, Snhg26, Hycc1,
Klhl7, ENSMUSG00000086729, ENSMUSG00000086769, Atg9b, Asic3, Cdk5, Slc4a2, Tmub1, ENSMUSG00000105858, Agap3, ENSMUSG00000104190, Asb10, Nub1, Gm26648, Rheb, Prkag2os2, Prkag2, Gm19088, Galntl5, Kmt2c, 1700096K18Rik, Paxip1, Gm43611, Insig1, Gm26608,
Lmbr1, ENSMUSG00000097561, Dnajb6, ENSMUSG00000053121, ENSMUSG00000105999, Tyms, Hadha, Hadhb, Selenoi, Cib4, Cenpa, Tmem214, Gm43808, Agbl5, Ost4, Khk, Abhd1, Slc5a6, Atraid, Cad, Slc30a3, Gm9924, Trim54, Mpv17, ENSMUSG00000101678,
Gtf3c2, Eif2b4, Snx17, Zfp513, Nrbp1, Gm9970, Ift172, Mir3473e, Gm10463, Pisd, ENSMUSG00000106654, Ctbp1, Maea, Slbp, ENSMUSG00000106834, Nsd2, Gm42851, Mxd4, Gm42848, Gm43458, Tnip2, Sh3bp2, Add1, Mir7036b, Nop14,
Grk4, Msantd1, Rgs12, Mir3097, Hgfac, Dok7, Ablim2, Afap1, H2af-ps1, Psapl1, Mir7689, Sorcs2, Tada2b, Cfap184, Tbc1d14, D5Ertd579e, Mrfap1, Man2b2, Wfs1, Jakmip1, Gm1043, Evc, Evc2, Stx18, Zbtb49,
Lyar, Slc2a9, Wdr1, Rab28, Nkx3-2, Cpeb2, Gm43020, Cc2d2a, Gm42462, Gm42555, Tapt1, Gm42984, Gm43303, D5Ertd615e, Qdpr, ENSMUSG00000104342, Lcorl, Adgra3, Gm42460, Dhx15, 9230114K14Rik, C130083M11Rik, Smim20, ENSMUSG00000106808, Gm40304,
Rbpj, Gm17977, Gm25608, Pgm2, Tbc1d1, Gm43837, Gm42565, ENSMUSG00000118495, Rfc1, Lias, Rpl9, Gm43004, Gm43769, Gm43790, Gm43795, Apbb2, Tmem33, Gm40314, Slc30a9, Atp8a1, Gm5108, Commd8, Atp10d, Nfxl1, Nipal1,
Tec, Fryl, Gm42732, Dcun1d4, Sgcb, Gm43799, Usp46, Gm43167, Scfd2, Gm18593, ENSMUSG00000089481, Srd5a3, Tmem165, Cep135, Aasdh, ENSMUSG00000072852, Ppat, Paics, ENSMUSG00000085858, Rufy3, Pf4, Cdkl2, ENSMUSG00000088949, Uso1, ENSMUSG00000060183,
Gm2673, Scarb2, Septin11, Gm43173, Mrpl1, Antxr2, Gm42759, Prdm8, Gm11111, Prkg2, Hnrnpdl, Sec31a, Mrps18c, Helq, Gm43511, Gm42934, Wdfy3, ENSMUSG00000106492, Arhgap24, Gm15844, Aff1, Klhl8, Gm43333, Dmp1, Spp1,
Gm42793, Gbp11, Gm26519, Lrrc8b, Lrrc8c, Zfp644, Gm28039, Cdc7, Gm43423, Gm26692, ENSMUSG00000105421, Gfi1, ENSMUSG00000090030, Gm43592, Evi5, Ccdc18, Tmed5, Pigg, Gm43081, Gm42518, Atp5me, ENSMUSG00000118523, Slc49a3, Pcgf3, Tmem175,
Gak, ENSMUSG00000072762, Zfp932, ENSMUSG00000097863, Gm35315, Zfp605, Pgam5, Fbrsl1, Gm42596, A630023P12Rik, Gm42595, Gm15988, Pitpnb, ENSMUSG00000099219, Gm27680, 1700069L16Rik, Ficd, ENSMUSG00000105031, Sart3, Iscu, Tmem119, Gm43335, Gm43336, Ung, Acacb,
Myo1h, Kctd10, Ube3b, Mir7027, Mmab, Mvk, ENSMUSG00000107256, 2210016L21Rik, Sppl3, Gm13827, Mlec, Cabp1, Pop5, Dynll1, ENSMUSG00000086368, Triap1, Gatc, Cox6a1, ENSMUSG00000107288, Gm13832, ENSMUSG00000107353, ENSMUSG00000081282, ENSMUSG00000086849, Gcn1, Mir7029,
Rab35, 1110006O24Rik, Suds3, ENSMUSG00000086047, Vsig10, ENSMUSG00000072688, Wsb2, Rfc5, ENSMUSG00000086075, Fbxo21, ENSMUSG00000088085, Gm43051, Tbx3, Rbm19, Gm10390, ENSMUSG00000080412, Slc8b1, Drc10, Tpcn1, Gm43579, Cfap73, Oas2, Oas1e, Gm42930, Hectd4,
Trafd1, Gm42020, Naa25, Tmem116, Aldh2, Gm42879, Acad12, Acad10, Brap, Atxn2, Sh2b3, ENSMUSG00000104872, Pheta1, Ccdc63, Tctn1, Arpc3, Gm15846, Atp2a2, P2rx4, Camkk2, Gm43684, Anapc5, Kdm2b, A930024E05Rik, Orai1,
ENSMUSG00000106555, Tmem120b, Gm38102, Bcl7a, ENSMUSG00000087336, Gm15747, Mir7647, Vps33a, Clip1, Gm43797, Vps37b, ENSMUSG00000106261, Ogfod2, ENSMUSG00000085433, Pitpnm2, Cdk2ap1, ENSMUSG00000082402, Rilpl1, Gm43034, Ccdc92, Gm42838, Ncor2, Gm32585, ENSMUSG00000104932, Bri3bp,
Ran, Mrps17, ENSMUSG00000086916, Nupr2, Gusb, Asl, Tpst1, ENSMUSG00000107216, Rabgef1, Ndufa12-ps, Galnt17, Gm42989, Castor2, Gm15627, Gtf2ird2, Mir7228, ENSMUSG00000072573, Limk1, Tmem270, Stx1a, Tbl2, Baz1b, Hip1, Gm43091, Mir7035,
Orai2, ENSMUSG00000092402, Ift22, Fis1, Cldn15, Serpine1, Trim56, Mir8116, Pop7, 9130604C24Rik, Mospd3, ENSMUSG00000105408, Pcolce, Lrch4, Spacdr, Cops6, Cnpy4, Taf6, Zfp68, Gm42815, A430033K04Rik, Dnaaf5, ENSMUSG00000106127, Mir339, Gpr146,
Micall2, Mir7037, Mafk, Tmem184a, Mad1l1, Snx8, Ttyh3, Brat1, Foxk1, Ap5z1, Radil, Wipi2, ENSMUSG00000097559, Actb, Gm43378, Rnf216, ENSMUSG00000090981, Spdye4b, Rbak, Daglb, Cyth3, Tecpr1, Gm43267, Gm15708, Baiap2l1,
Dmrt1i, Smurf1, Arpc1a, Arpc1b, Rnf6, Cdk8, Usp12, ENSMUSG00000104845, Mtif3, Lnx2, Polr1d, Pan3, Gm43460, Slc46a3, Slc7a1, 8430423G03Rik, Gm15409, ENSMUSG00000108207, Gm15408, Gm42787, ENSMUSG00000107271, Gm20488, Medag, Gm43150, ENSMUSG00000107164,
Wdr95, Gm15997, Hsph1, ENSMUSG00000106674, Pds5b, ENSMUSG00000106692, Stard13, Bet1, Gm37883, Col1a2, Gm43921, Gm44432, Pon2, Asb4, Sdhaf3, Gm26774, C1galt1, Rpa3, Umad1, Gm45062, Coxfa4, Thsd7a, Tmem168, Samtor, Gm36406,
Cav2, Cav1, Gm29591, St7, Gm42852, Tspan12, Gm30270, Ing3, Cped1, Gm43629, Asb15, Zfp800, Prrt4, Impdh1, Garin1b, Atp6v1f, Tspan33, Ahcyl2, Nrf1, Ube2h, 1700095J07Rik, ENSMUSG00000086854, Cpa5, Cpa1, Copg2,
ENSMUSG00000085321, Lncpint, 2210408F21Rik, Gm43800, Gm14532, Chchd3, Exoc4, Slc35b4, Akr1b1, Akr1b10, Akr1b7, Cald1, ENSMUSG00000060411, Agbl3, Cyren, Wdr91, Ptn, ENSMUSG00000029837, Trim24, Atp6v0a4, Zc3hav1l, Zc3hav1, Parp12, 4930599N23Rik, Kdm7a,
Gm49041, Slc37a3, Dennd2a, Wee2, Ssbp1, Trbv3, Trbv31, Ephb6, Casp2, 2010310C07Rik, Epha1, Tcaf1, Cntnap2, Pdia4, Zfp282, Zfp746, Gm22122, Zfp862-ps, Repin1, Gm44965, Tmem176a, Tmem176b, ENSMUSG00000107916, Ccdc126, Fam221a,
Gsdme, Mir148a, ENSMUSG00000108236, Nfe2l3, Cbx3, ENSMUSG00000085696, 5730596B20Rik, Hoxa4, Hoxa7, Creb5, ENSMUSG00000086946, Scrn1, Fkbp14, Mturn, Gm28402, Mindy4, 6430584L05Rik, Pde1c, Lsm5, Nt5c3, Vmn1r4, Ppm1k, Herc6, Vopp1, Abcg2,
Herc3, Fam13a, Gm19165, Gng12, ENSMUSG00000053442, Gadd45a, E230016M11Rik, Serbp1, Rpia, Rpl34-ps1, Smyd1, Gm44110, Chmp3, ENSMUSG00000107406, St3gal5, Atoh8, Tmem150a, Rnf181, Vamp5, Vamp8, Capg, Tgoln1, Dnah6, Hk2, Dok1,
ENSMUSG00000079511, Ccdc142, Rtkn, Gm43890, Tet3, B230319C09Rik, Dysf, ENSMUSG00000107926, Cyp26b1, Cct7, Pradc1, Alms1, Nat8f4, 4930553P18Rik, Add2, A430078I02Rik, ENSMUSG00000101655, 1600020E01Rik, Anxa4, Aak1, 2610306M01Rik, Gm44152, D6Ertd527e, Gm44418, Antxr1,
Gm44414, Gm43904, Rab43, Rab7, Gata2, Ruvbl1, Sec61a1, Gm44430, Gm15612, Mcm2, Gm44207, Zxdc, Gm44123, Nup210, Hdac11, Fbln2, ENSMUSG00000097693, 1810044D09Rik, Tmem43, Chchd4, Xpc, Lsm3, Slc6a6, ENSMUSG00000087317, Mrps25,
Rbsn, Prickle2, Gm15737, Adamts9, ENSMUSG00000045095, Slc25a26, 4930511E03Rik, Kbtbd8, ENSMUSG00000085413, Eogt, Gm44065, Tmf1, Arl6ip5, Lmod3, Mitf, Foxp1, ENSMUSG00000088699, Ppp4r2, Pdzrn3, Gm44169, Chl1, Crbn, Edem1, Lmcd1, Rpusd3,
Creld1, Irak2, Gm43963, Gm43912, Ghrl, Hrh1, Atg7, Gm44331, Tamm41, Gm44079, Tsen2, Raf1, ENSMUSG00000107994, Mir7660, H1f8, Tmcc1, ENSMUSG00000092625, Zfand4, Marchf8, Gm44957, Cxcl12, Zfp637, Rasgef1a, Csgalnact2, Cacna1c,
Dcp1b, Lrtm2, Wnt5b, Fbxl14, Gm44317, Wnk1, Ninj2, Kdm5a, Gm44124, Atp6v1e1, Bcl2l13, Gm44260, Bid, Mical3, Gm15856, Slc6a13, ENSMUSG00000078042, Phc1, Foxj2, Gm26826, Pex5, Clstn3, Lpcat3, Ptpn6, Spsb2,
Tpi1, Gnb3, ENSMUSG00000055818, Mlf2, Iffo1, Gapdh, Mrpl51, Ncapd2, ENSMUSG00000030337, Tapbpl, Mir8113, Ltbr, Tnfrsf1a, Cd9, ENSMUSG00000101162, Rad51ap1, Ferry3, Tigar, Cracr2a, Tspan11, ENSMUSG00000056771, Tead4, Rhno1, Gm44371, Foxm1,
Gm5318, Gm26160, 2310001H17Rik, Gm47861, Gabarapl1, ENSMUSG00000097675, Crebl2, Gpr19, 2810454H06Rik, Ddx47, Fam234b, Emp1, Atf7ip, Gm44140, Rerg, Aebp2, Gm44013, Cmas, C2cd5, Gm31108, ENSMUSG00000087302, Etfrf1, Dnai7, Kras, Gm15706,
Lmntd1, Bhlhe41, Sspn, Gm44086, Tm7sf3, Klhl42, Pthlh, Ccdc91, ENSMUSG00000072660, Ergic2, 4732416N19Rik, Gm15763, Gm44115, Ipo8, 2610017A05Rik, Sinhcaf, ENSMUSG00000085355, Resf1, Myadm, Ndufa3, Cnot3, ENSMUSG00000085039, Tsen34, Mboat7, Leng9,
Tnnt1, Gm15873, Ssc5d, Sbk2, Zfp667, Zfp773, Zfp551, ENSMUSG00000109724, Selenow, Napa, Gm45409, Bbc3, Zc3h4, Gm45508, Dact3, 9330104G04Rik, Gng8, ENSMUSG00000108671, Calm3, Pnma8b, Pnma8c, Dmwd, Dmpk, Mir3100, Fbxo46,
Qpctl, Snrpd2, Eml2, Gm25134, Rtn2, Ercc1, Ckm, A930016O22Rik, Mark4, Tomm40, Nectin2, Gm45114, Gm16184, Zfp180, Zfp111, Zfp109, Zfp108, Smg9, Zfp428, Pinlyp, Xrcc1, Rabac1, 9130221H12Rik, Erf, Cic,
Pafah1b3, Megf8, Lipe, Cxcl17, Ccdc97, Gm44640, Egln2, Snrpa, Actmap, Itpkc, Numbl, ENSMUSG00000084974, Sertad3, 2310022A10Rik, Map3k10, Zfp607b, Fbl, ENSMUSG00000109015, Supt5, Plekhg2, Zfp36, Gm44710, ENSMUSG00000108925, Pak4, Rinl,
Hnrnpl, Gm10648, Actn4, Map4k1, Eif3k, Spred3, Sipa1l3, Mir1964, Zfp30, Zfp790, Zfp568, Zfp14, Zfp82, Gm44872, Cox7a1, Capns1, Gm26810, Tbcb, Polr2i, 1700020L13Rik, Wdr62, Sdhaf1, Hspb6, Proser3, Mir9769,
Kmt2b, Mir3569, Tmem147, Tmem147os, Gapdhs, Gm29439, Usf2, ENSMUSG00000097750, Lsr, Fam187b, Gramd1a, Gm10640, Pdcd2l, Gpi1, ENSMUSG00000108737, Cebpg, ENSMUSG00000108333, Nudt19, ENSMUSG00000097509, Dpy19l3, Zfp507, E130304I02Rik, Gm37452, Plekhf1, Gm33989,
Gm38199, AI987944, Gm17102, AW146154, Gm20449, Gm44540, Iglon5, Cd33, Zfp175, Klk11, ENSMUSG00000108322, Atf5, ENSMUSG00000074141, Nup62, Ptov1, Med25, Fuz, Gm15545, Irf3, Tead2, Rpl14-ps1, Hrc, Trpm4, Gys1, Ruvbl2,
Tulp2, Gm45808, Gm45564, Dbp, Spaca4, ENSMUSG00000003271, Cyth2, Gm45444, Tmem143, Syngr4, ENSMUSG00000109962, Myod1, Saa3, Gtf2h1, Hps5, Gm5331, Gm32031, Gm2788, Nav2, Gas2, Gm17984, Ube3a, ENSMUSG00000109447, Mir344g, A330076H08Rik,
Klf13, Mtmr10, Gm45212, Nsmce3, Gm44795, Tars3, Tm2d3, 1810008I18Rik, Gm45213, Selenos, Gm45081, Gm23042, Gm10974, Gm44753, ENSMUSG00000109039, Asb7, Lins1, Adamts17, Lysmd4, 1700112J16Rik, Mef2a, ENSMUSG00000109329, Igf1r, B130024G19Rik, ENSMUSG00000108427,
Rpl17-ps10, ENSMUSG00000108778, A730056A06Rik, Gm44734, Akap13, Gm44835, AU020206, Klhl25, Aen, Isg20, Abhd2, ENSMUSG00000108387, Polg, ENSMUSG00000108599, Ticrr, Gm44974, Ap3s2, ENSMUSG00000097699, Zfp710, Gm44951, Idh2, Sema4b, Ttll13, Rccd1, Hddc3,
Fes, Furin, Gm44851, Gm15880, 2900076A07Rik, Whamm, Tm6sf1, Gm44919, Gm44916, ENSMUSG00000108861, Gm44723, Stard5, Gm16638, ENSMUSG00000085080, ENSMUSG00000109341, Ctxnd1, Gm44928, Zfand6, 2610206C17Rik, Gm44751, Gm44704, Tmem135, Gm44995, Gm44996, Fzd4,
Prss23, Picalm, 2310010J17Rik, Tmem126b, Dlg2, Pcf11, Nars2, C230038L03Rik, Ints4, Aamdc, Myo7a, Omp, Capn5, ENSMUSG00000097749, Emsy, Thap12, ENSMUSG00000086477, Dgat2, Gm18943, Gm15635, Xrra1, Spcs2, Chrdl2, Pold3, Pgm2l1,
Gm34821, Ucp2, Dnajb13, Rab6a, Mrpl48, Plekhb1, Gm44953, P2ry2, Gm47324, Atg16l2, Gm45548, Arap1, Gm45837, ENSMUSG00000110301, Clpb, Inppl1, Lamtor1, Tomt, Numa1, Il18bp, Xntrpc, Rnf121, Xndc1, Trim21, Or52i2,
Trim68, Gm45527, ENSMUSG00000109609, Cavin3, Gm45667, Smpd1, Arfip2, ENSMUSG00000089847, Gm45799, Dnhd1, Tpp1, Stk33, 1700095J03Rik, Dennd2b, Sbf2, Adm, Ampd3, Rnf141, ENSMUSG00000109808, Galnt18, ENSMUSG00000077902, Mical2, Parva, Gm15994, Btbd10,
Rras2, Gm44777, Nucb2, Rps15a, Syt17, Gm44652, Gm45236, Knop1, Iqck, Uqcrc2, Eef2k, Polr3e, Otoa, ENSMUSG00000053081, Usp31, Cog7, Gm44987, Gga2, Ubfd1, Ears2, Slc5a11, Arhgap17, ENSMUSG00000045928, Kdm8, Nsmce1,
Il4ra, Spns1, Sh2b1, Nupr1, Sgf29, 2510046G10Rik, Ypel3, ENSMUSG00000055323, Aldoa, Gm44854, Taok2, Tmem219, Pagr1a, Pagr1b, AI467606, Zfp553, Zfp688, B130055M24Rik, Prr14, Srcap, Bcl7c, Mir762, Fbxl19, Orai3, Setd1a,
Hsd3b7, Stx4a, Zfp668, Zfp646, Gm21974, Vkorc1, Kat8, Prss36, Pycard, Gm45205, Trim72, ENSMUSG00000108696, Zfp696, Tial1, Gm32816, Inpp5f, Ate1, Nsmce4a, Tacc2, Plekha1, ENSMUSG00000086108, Acadsb, Ikzf5, Chst15, Gm10584,
Abraxas2, ENSMUSG00000110282, Uros, Bccip, Dhx32, Fank1, ENSMUSG00000108478, ENSMUSG00000050066, Dock1, Nps, ENSMUSG00000109598, ENSMUSG00000109831, Glrx3, Ppp2r2d, Mapk1ip1, Pwwp2b, Mir6401, Gm16201, Caly, Mtg1, Scgb1c1, C330022C24Rik, Bet1l, Ric8a, Gm45785,
Cox8b, Ifitm2, Gm45717, Ifitm3, Ano9, Rnh1, Mir210, Irf7, Tmem80, Deaf1, Taldo1, Gatd1, Slc25a22, Pidd1, Pnpla2, Cracr2b, ENSMUSG00000109592, Krtap5-26, Krtap5-25, Krtap5-22, Gm4553, Krtap5-21, Krtap5-5, Krtap5-24, ENSMUSG00000090455,
Krtap5-20, ENSMUSG00000089731, Krtap5-1, Krtap5-4, Ctsd, Tnni2, Prr33, Ins2, Tspan32, Tspan32os, Gm28821, Kcnq1ot1, Mir7064, Osbpl5, Mrgpre, Dhcr7, Fadd, LTO1, Bc1, Mrgprf, Zfp358, Mcoln1, Pnpla6, Rps23rg1, Xab2,
Pet100, Snapc2, Ctxn1, Cers4, Arglu1, Mir7654, Lig4, Abhd13, ENSMUSG00000109258, ENSMUSG00000109432, Gm44956, ENSMUSG00000108847, ENSMUSG00000084783, Ing1, Ankrd10, Mir7238, Gm6524, ENSMUSG00000093319, Spaca7b, Arhgef7, Atp11a, Mcf2l, Mir9768, Gm17022, Cul4a,
Pcid2, Mir7065, Mir1968, Slc9d1, Dcun1d2, ENSMUSG00000107742, Upf3a, Erich1, ENSMUSG00000074461, ENSMUSG00000106670, Myom2, Gm16725, Atp7b, Alg11, Ckap2, Slc25a15, 1810012K16Rik, Mrps31, Gm45453, Slc20a2, Smim19, Ap3m2, ENSMUSG00000054822, Ank1, Mir486,
Mir3107, Golga7, Gm45412, ENSMUSG00000053979, Ido1, Plekha2, ENSMUSG00000110148, Tacc1, Gm39147, Gm16159, Nsd3, Plpp5, Ddhd2, Gm17484, Ash2l, Fnta, Thap1, ENSMUSG00000110351, ENSMUSG00000109603, Erlin2, Rab11fip1, Nrg1, Ppp2cb, Gsr, Gm26978,
Dctn6, ENSMUSG00000110015, Gm16793, Prag1, Gm38414, Dlc1, ENSMUSG00000081316, Fgf20, Mir7666, Vps37a, Cnot7, Slc7a2, Mtus1, Asah1, Fat1, ENSMUSG00000110409, Mtnr1a, Klkb1, Sorbs2, Pdlim3, Ufsp2, Cfap96, Cfap97, Acsl1, Casp3,
Primpol, Irf2, Gm16675, Stox2, Ing2, ENSMUSG00000074357, Cdkn2aip, E030037K01Rik, Wwc2, Aga, Spcs3, Sap30, Gm45360, Gm45358, ENSMUSG00000109930, Hpf1, Clcn3, ENSMUSG00000045746, Sh3rf1, 1700001D01Rik, Palld, Tll1, Msmo1, Klhl2, Gm32568,
Gm22018, Psd3, 1700125H03Rik, Csgalnact1, Ints10, Lpl, Atp6v1b2, Slc18a1, Lzts1, Gm10033, Zfp868, Zfp964, Zfp869, Atp13a1, Zfp866, Gmip, Pbx4, Gatad2a, Hapln4, Nr2c2ap, ENSMUSG00000079033, Armc6, Sugp2, Homer3, Upf1,
Comp, Crtc1, Klhl26, Rex1bd, Pgpep1, Lsm4, Jund, ENSMUSG00000080058, Pik3r2, ENSMUSG00000100691, Mast3, Arrdc2, Kcnn1, ENSMUSG00000020887, Map1s, Myo9b, Haus8, Ocel1, Nr2f6, Babam1, Ushbp1, Ankle1, Abhd8, Mrpl34, Ano8,
Gtpbp3, Bst2, Pgls, Niban3, Colgalt1, Jak3, Zfp882, Tpm4, Hmgn2-ps, Mir7068, Tmem38a, Smim7, Large1, Hmgxb4, Tom1, Gm45822, Hmox1, Gm45406, Arhgap10, ENSMUSG00000097882, ENSMUSG00000087750, Gm45714, Lsm6, 1700011L22Rik, Mmaa,
ENSMUSG00000097174, Gm45601, Gm8077, Gm17072, Il15, Gm25138, Gm18212, Tbc1d9, ENSMUSG00000074228, Elmod2, ENSMUSG00000110580, Gm45823, Tecr, Gm18001, Dnajb1, Gm45778, ENSMUSG00000084682, Prkaca, 1700067K01Rik, ENSMUSG00000074215, Brme1, Cc2d1a, Gm37352, Zswim4, Mri1,
Nfix, Calr, ENSMUSG00000087685, Gcdh, ENSMUSG00000118643, Best2, Get3, Tnpo2, Fbxw9, A230103J11Rik, Gng14, Mylk3, Gpt2, Itfg1, Phkb, Heatr3, ENSMUSG00000055968, Mir7071, Adcy7, Cyld, Gm45640, Gm6658, Rbl2, Gm45464, Aktip,
Gm45290, Irx5, Gm45463, Gm45873, Mt3, Mt2, Gm45774, ENSMUSG00000110710, Gm15889, Herpud1, Gm15890, Nlrc5, Psme3ip1, Rspry1, Cx3cl1, Ciapin1, Coq9, Adgrg3, Katnb1, Kifc3, Usb1, Zfp319, Mmp15, Got2, Cdh11,
Gm39234, 1600027J07Rik, Gm8748, Cklf, Pdp2, Rrad, ENSMUSG00000099465, ENSMUSG00000064494, Phaf1, B3gnt9, Nol3, Exoc3l, Tppp3, Pard6a, Acd, Cenpt, Thap11, Nrn1l, Pla2g15, Has3, Rpl10-ps2, Terf2, Mir7075, Nob1, Zfhx3,
Dhodh, Ist1, Vac14, Mtss2, ENSMUSG00000090039, Cog4, Aars1, Glg1, Fa2h, Mir1957b, Wdr59, Znrf1, Bcar1, Tmem170, Gabarapl2, Mon1b, 4933408N05Rik, Wwox, Atmin, Cmip, Mir7078, Mphosph6, ENSMUSG00000074065, Mlycd, Dnaaf1,
Hsdl1, Klhl36, Usp10, ENSMUSG00000092329, 6430548M08Rik, Cibar2, Gse1, Gm26971, Mir7687, 1700016A09Rik, Clmb, Cox4i1, Emc8, Gm27021, Fbxo31, Map1lc3b, ENSMUSG00000097812, Banp, Gm27011, Zfpm1, Cyba, Snai3, Piezo1, Aprt, Trappc2l,
Galns, Cbfa2t3, Gm10612, Spg7, Sult5a1, Dpep1, Tcf25, Gm38092, Afg3l1, Dbndd1, Rab4a, Acta1, Gm29773, Abcb10, Taf5l, Galnt2, Cog2, Arv1, Ttc13, Sprtn, Exoc8, Disc1, Gm16237, Ntpcr, Gm26759,
ENSMUSG00000110498, Pard3, Mir21c, Gm45746, Itgb1, Gm32856, Gm10722, Gm11168, Gm10720, Gm10719, Gm10718, Gm10717, Alkbh8, Gucy1a2, Dcun1d5, Dync2h1, Mmp8, Tmem123, Birc2, Arhgap42, Maml2, Cep57, Fam76b, Gm47564, Gm47326,
Endod1, Fut4, Panx1, Vstm5, Med17, Bkgd, Slc36a4, Fbxl12, Gm24067, Gm23008, Gm50491, S1pr2, Raver1, ENSMUSG00000086016, ENSMUSG00000111497, Tyk2, Atg4d, Qtrt1, Gm16853, Yipf2, Timm29, Gm47873, Rab3d, Epor, Gm16845,
Elof1, Gm48652, Rp9, Bbs9, Gm16164, Gm3028, Npsr1, Dpy19l1, Gm47772, Herpud2, Gm29642, Septin7, Jam3, Snx19, ENSMUSG00000111109, Gm47716, Adamts8, Prdm10, 4930517E14Rik, Nfrkb, Ets1, Gm27240, Gm37192, Gm47785, Dcps,
Rpusd4, Sir2l1, Gm25630, Chek1, Gm48717, Slc37a2, Gm48081, Robo3, Msantd2, AW551984, Zfp202, Scn3b, Gramd1b, Gm5055, Gm35177, ENSMUSG00000111504, Gm21915, Hspa8, Gm48565, Gm48611, Mir100hg, ENSMUSG00000111462, Mir125b-1, Gm28119, Gm8707,
Tbcel, D630033O11Rik, A030010E16Rik, Nectin1, ENSMUSG00000111283, Gm30373, Usp2, Mcam, ENSMUSG00000097617, Drc12, Gm10686, H2ax, ENSMUSG00000105072, Gm48853, Hyou1, ENSMUSG00000111088, Slc37a4, Upk2, Gm47204, Bcl9l, Gm47205, Gm47230, Phldb1, Gm47239, Gm24166,
Arcn1, Ift46, Mpzl2, ENSMUSG00000096202, Gm48529, Sidt2, A830035O19Rik, ENSMUSG00000074373, Bud13, ENSMUSG00000110864, Usp28, Ttc12, Pts, Gm47077, Il18, Dixdc1, Cryab, Hspb2, Fdxacb1, Cfap68, Layn, 2010007H06Rik, Pou2af3, Arhgap20os, Zc3h12c,
Npat, Atm, Acat1, Idh3a, Ube2q2, Nrg4, Tmem266, Scaper, Gm7435, Rcn2, Tspan3, Gm36940, Gm47178, Cimap1c, Imp3, ENSMUSG00000074284, Sin3a, Man2c1, Man2c1os, Neil1, Fam219b, ENSMUSG00000097445, Scamp2, Csk, Clk3,
Arid3b, Stra6, Islr, Gm47174, Pml, Loxl1, Cd276, ENSMUSG00000103486, Gm47271, Arih1, Celf6, Pkm, Gm49759, Gm15507, Gm49334, Gm17853, ENSMUSG00000095956, Uaca, ENSMUSG00000052143, ENSMUSG00000111180, 4933433G08Rik, B930092H01Rik, ENSMUSG00000111033, Rplp1, Coro2b,
Fem1b, Cln6, Calml4, Pias1, Map2k5, 2300009A05Rik, Gm16759, Gm6257, Aagab, Iqch, ENSMUSG00000093239, Gm48855, Map2k1, Rab11a, Dennd4a, Gm47350, Parp16, Cilp, Clpx, Ubap1l, Gm17749, Trip4, Snx1, Fbxl22, Usp3,
Tpm1, Mir190a, Vps13c, Rora, Bnip2, Gm47233, ENSMUSG00000111043, Myo1e, Sltm, Mindy2, Gm10642, Adam10, Cgnl1, Gm38111, Gm37879, Gm37663, Tcf12, 4930509E16Rik, Nedd4, Ccpg1, Pierce2, Rab27a, Atosa, Gnb5, Tmod3,
ENSMUSG00000093211, Elovl5, Fbxo9, Cilk1, ENSMUSG00000065037, C920006O11Rik, Gsta4, Slc17a5, Gm47499, Col12a1, Filip1, ENSMUSG00000111827, ENSMUSG00000088908, Myo6, Htr1b, D430036J16Rik, Irak1bp1, LOC118567674, Gm2109, Ttk, 4930554C24Rik, Tent5a, Ibtk, ENSMUSG00000103715, Ube3d,
Gm17530, Cyb5r4, ENSMUSG00000103710, Gm2324, Syncrip, ENSMUSG00000094179, ENSMUSG00000094263, Snhg5, Gm47410, Tmed3, Adamts7, Plscr4, Plod2, B430319G15Rik, 4933400C23Rik, Dipk2a, Gm29395, Slc9a9, Gm16262, Gm37805, Gm37195, Atp1b3, ENSMUSG00000056418, Zbtb38, Spsb4,
Pik3cb, Nck1, Gm8661, Stag1, Pccb, Gm37962, Ky, Cep63, Anapc13, ENSMUSG00000099491, ENSMUSG00000084539, 5830418P13Rik, Gm47328, Bfsp2, Gm37200, Uba5, Acad11, Dnajc13, Gm37563, Nudt16, Aste1, Nek11, Col6a5, Alas1, Gm33564,
Poc1a, Dusp7, Abhd14b, Abhd14a, Gpr62, Rbm15b, Manf, ENSMUSG00000090207, Gm23595, Nprl2, Cyb561d2, Zmynd10, Rassf1, Tusc2, Hyal2, Gm9917, Ifrd2, Gm16343, Sema3b, Mst1r, Uba7, Gm20661, ENSMUSG00000088955, Mst1, Rnf123,
Dag1, Gm37401, Klhdc8b, Qrich1, Ndufaf3, ENSMUSG00000103103, Arih2, Prkar2a, Gm24259, Slc26a6, Pfkfb4, Gm38004, Shisa5, ENSMUSG00000025646, Plxnb1, Cdc25a, Gm23377, Smarcc1, Ptpn23, Kif9, Klhl18, Setd2, Nbeal2, Als2cl, Tmie,
Fam240a, Ccrl2, Lrrfip2, Mlh1, Epm2aip1, Ubp1, Glb1, Tmppe, Cnot10, Cmtm6, Cmtm7, Gpd1l, Osbpl10, Tgfbr2, Gm18489, Rbms3, Gm17396, Azi2, Cmc1, Gm17399, Gm16295, Oxsr1, Acvr2b, Gm47320, Xirp1,
Eif1b, D830035M03Rik, 5830454E08Rik, Gm47092, Nktr, Zbtb47, ENSMUSG00000097820, Klhl40, Gm47108, Gm47111, Gask1a, Pomgnt2, ENSMUSG00000111873, Gm47117, Ano10, Gm47128, Gm35454, Gm47130, Zfp445, Gm47159, Tmem158, Scp2-ps2, Lars2, Gm17020, 2010315B03Rik,
Ppp2r3d, Gm14379, Flicr, Ppp1r3f, Praf2, ENSMUSG00000088211, B630019K06Rik, Gm14635, Atp6ap2, 5730405O15Rik, Gm9434, Cask, Cdk16, Araf, Gm5124, Wdr44, Upf3b, Ndufa1, Rnf113a1, Zbtb33, C1galt1c1, Xpnpep2, Hs6st2, Pabir2, Mospd1,
Rtl8a, Rtl8b, Ints6l, Fhl1, Tmem185a, Mtm1, Cd99l2, Hmgb3, Vma21, Fate1, F8a, Bgn, Plxnb3, Srpk3, Renbp, Mecp2, Dnase1l1, Tafazzin, Gdi1, Plxna3, Ikbkg, Fam3a, G6pdx, ENSMUSG00000083981, F8,
Fundc2, Vbp1, Pls3, Gm23320, Prrg1, Dmd, Gm23454, Pdk3, Fam90a1b, Apoo, Gm53011, Gm9009, Gspt2, Arhgef9, ENSMUSG00000083789, Gm14807, Amer1, Eda2r, Yipf6, Eda, Awat2, ENSMUSG00000085314, Gm14902, Snx12, Cited1,
Gm14858, Phka1, Nap1l2, Gm14847, Jpx, ENSMUSG00000099189, Gm14860, ENSMUSG00000098825, ENSMUSG00000099287, Uprt, Atp7a, P2ry10b, ENSMUSG00000081748, Sh3bgrl, ENSMUSG00000083210, Diaph2, Pcdh19, Xkrx, Gm15154, Armcx1, ENSMUSG00000102207, Mir7093, Zmat1, Gprasp1, Bex1,
Tceal7, Morf4l2, BC065397, Morc4, Tsc22d3, Psmd10, Atg4a, Acsl4, Pak3, Tro, Fam120c, A230072E10Rik, Hsd17b10, Iqsec2, Kdm5c, Klf8, Gm15172, Phka2, Cdkl5, Nhs, Gm15201, Ap1s2, Zrsr2, Ca5b, Gm15227,
Tceanc, Gm1720, Arhgap6, Mid1
